Organism: Homo sapiens
Source: Enrichr library PFOCR Pathways 2023
Set type: genes read from a pathway figure of a published paper
Resource: https://pfocr.wikipathways.org/

Genes (15):
BCL2 IFNG BAX IRF9 IFIT3B STAT2 OAS1G PSMB8 MX1 STAT1 IRF1 OAS1 OAS1A IFIT3 IFITM2

Set: PMC8050411 F6
Study: PMC8050411
